apposition of dorsal and ventral imaginal disc-derived wing surfaces (GO:0007475)
Drosophila melanogaster, FlyEnrichr library GO Biological Process 2018

Set type: genes annotated to a Gene Ontology biological process

Genes (19):
by, ics, stck, Ilk, bs, dpy, mam, parvin, rhea, mew, peng, Asx, shot, if, mys, pio, pot, Delta, how
